Organism: Homo sapiens
Source: ChEA3, literature ChIP-seq library
Content: genes bound by the factor in one published ChIP-seq study

Putative targets (1871):
A1BG, A1BG-AS1, ABCA7, ABCC10, ABCC3, ABHD15, ABI1, ABLIM3, ABR, ACAD11, ACADM, ACADVL, ACAP3, ACLY, ACTB, ACTG1, ACTR1A, ACVR2A, ACVRL1, ACYP2, ADAM15, ADAM19, ADAMTS15, ADAMTS7, ADAMTS9,
ADAMTSL4, ADAMTSL5, ADCY4, ADGRA2, ADGRG1, ADGRL4, ADI1, ADIPOR1, ADM, ADO, ADORA2A, ADORA3, ADRM1, ADSS1, AGAP11, AGAP2-AS1, AGAP3, AGAP7P, AGFG1, AGPAT1, AGR2, AGRN, AHCTF1, AHNAK, AHNAK2,
AHRR, AIRE, AJUBA, AK7, AKAP10, AKAP12, AKNA, AKR1A1, AKT1S1, AKT3, ALDH16A1, ALDH18A1, ALDH3B1, ALDH9A1, ALDOA, ALG1, ALG14, ALG8, ALKBH8, ALOXE3, AMBRA1, AMD1, AMDHD1, AMIGO2, AMOTL1,
ANGPTL4, ANKAR, ANKLE2, ANKRD13C-DT, ANKRD13D, ANKRD16, ANKRD33, ANKRD42, ANKRD55, ANO1, ANP32A, AP2M1, AP2S1, AP3B2, APH1B, APOA1, APOB, APOL3, AQP3, ARAP1, ARAP3, ARF1, ARF3, ARFGAP3, ARFIP2,
ARHGAP21, ARHGAP22, ARHGAP23, ARHGDIA, ARHGEF1, ARHGEF12, ARHGEF15, ARHGEF17, ARHGEF19, ARHGEF2, ARID1A, ARID5A, ARL6IP4, ARL8A, ARMC5, ARPC1B, ARPC4, ARPC5L, ARRB1, ARRDC2, ART5, ARTN, ASXL1, ATAD2B, ATAD3A,
ATAD3B, ATF6, ATG16L2, ATG2A, ATG4C, ATP13A2, ATP1A1, ATP23, ATP2B4, ATP2C1, ATP5MC2, ATP5MG, ATP8B2, ATXN2L, ATXN7L3, AURKAIP1, AXIN1, AXL, B3GALNT2, B3GALT5, B3GNT7, BACH1, BAD, BAG3, BAG5,
BAHCC1, BARHL1, BARX1, BATF2, BAZ1A, BAZ2A, BBC3, BCL10, BCL3, BCL9L, BDNF, BHLHA9, BHLHE40, BIN1, BLCAP, BLOC1S2, BMI1, BMP2, BMP2K, BMP4, BMP6, BMPR2, BNC1, BOK, BRD2,
BRD3, BRI3, BRMS1, BRSK2, BTBD19, BTBD8, BTF3L4, BTG1, BTRC, C1QTNF6, C2CD2, C2CD2L, C9, CA6, CAB39, CACNA1S, CALHM2, CALM3, CAMKK1, CAMTA1, CAPN1, CAPN15, CAPN3, CAPN5, CAPRIN1,
CAPRIN2, CAPZB, CARD10, CARM1, CARS1, CASP4, CAV1, CAVIN1, CAVIN2, CBL, CBR3, CBX4, CC2D1B, CCDC102A, CCDC28B, CCDC57, CCDC85B, CCDC86, CCDC9, CCL27, CCN1, CCN2, CCND1, CCND3, CCNE1,
CCT3, CD151, CD19, CD248, CD37, CD44, CD81, CD9, CD93, CDC14A, CDC34, CDC42, CDC42BPG, CDC42EP2, CDC42EP3, CDC42EP4, CDC42SE1, CDCA8, CDH11, CDH13, CDH5, CDK11A, CDK17, CDK2AP1, CDK2AP2,
CDK6, CDK9, CDKN1A, CDKN1C, CEACAM16, CEBPE, CELSR1, CELSR3, CEP295, CERK, CFD, CFL1, CFLAR, CHD1L, CHD2, CHD3, CHD4, CHD8, CHEK1, CHKA, CHMP7, CHORDC1, CHPF, CHRM4, CHRNB3,
CHST1, CHST3, CIC, CIT, CKAP4, CKS1B, CLASP1, CLCF1, CLDND2, CLEC11A, CLEC2D, CLK2, CLK3, CLN3, CLPX, CLSPN, CLSTN1, CMIP, CMPK1, CNFN, CNN3, CNOT12, CNOT2, CNRIP1, COL23A1,
COP1, COQ8A, COQ8B, CORO2B, COX20, CPEB2, CPNE7, CPNE8, CPT1A, CPT2, CPTP, CRABP2, CRACR2B, CREBZF, CRIM1, CRIP1, CRIP2, CRLS1, CRNKL1, CROCCP2, CROCCP3, CRTC2, CRY2, CRYAA, CSF3,
CSGALNACT2, CSK, CSNK1E, CSNK1G2, CSRNP1, CSRP1, CST1, CST3, CST6, CTBS, CTDSP1, CTDSP2, CTF1, CTNNA1, CTNNBIP1, CTR9, CTSW, CTSZ, CTTN, CUL5, CUTC, CYB561, CYB5R2, CYB5R3, CYB5R5,
CYP11A1, CYP27B1, CYP2E1, CYP2R1, CYP46A1, CYP8B1, CYRIA, CYTH1, D2HGDH, DAGLA, DAPK3, DBN1, DBNDD2, DBP, DDAH1, DDB1, DDB2, DDHD1, DDI2, DDIT4, DDN, DDOST, DDX3X, DEDD, DFFA,
DGKE, DGKQ, DGKZ, DHDDS, DHH, DHX9, DIABLO, DIPK1A, DLAT, DLEU2, DLG1, DLG4, DLGAP4, DLX2, DLX3, DMAP1, DNAJB12, DNAJB6, DNAJC1, DNAJC14, DNAJC7, DNAJC8, DNMBP, DNMT1, DOCK1,
DOCK6, DOK2, DOK4, DOT1L, DPEP1, DPH6, DPP3, DPP9, DR1, DRC8, DRD4, DRGX, DUSP1, DUSP10, DUSP23, DUSP5, DUSP6, DUSP7, DUSP8, DYNLT4, ECHDC1, ECHDC2, ECI1, ECM1, ECT2,
EEF1A1, EEIG2, EFCAB14, EFEMP2, EFHD2, EFNA1, EFNA3, EFNA5, EGFL7, EGLN2, EHBP1L1, EHD1, EHD4, EIF3F, EIF3M, EIF5, EIF5A, ELAVL1, ELFN2, ELK3, ELK4, ELOVL1, EMILIN1, EML6, EMX1,
ENO1, ENTREP3, EPB41, EPC1, EPC2, EPHA4, EPHB4, EPHX4, EPOR, EPS8L1, ERCC6, ERF, ERGIC2, ESAM, ESPN, ESPNL, ESRRA, ESYT1, ETHE1, ETV6, EVA1B, EVPL, EVX1, EWSAT1, EXOC6,
EYA3, F11R, FADS2, FAM107B, FAM110D, FAM131C, FAM163B, FAM167B, FAM180A, FAM193B, FAM234A, FAM76A, FAM89A, FAM89B, FAM99A, FANCF, FBLIM1, FBP1, FBRS, FBXL14, FBXL15, FBXL22, FBXO28, FBXO33, FBXO34,
FBXO42, FBXW4, FCHSD2, FCRLB, FDFT1, FDPS, FER, FERMT3, FEV, FEZ1, FGD5, FGF19, FGF3, FGFBP3, FGFR1, FH, FHL2, FHOD1, FIS1, FKBP1AP1, FKBP1B, FKBP2, FKBP5, FLI1, FLNB,
FLNC, FLOT2, FLRT2, FLT3LG, FLYWCH1, FNIP1, FOS, FOSL1, FOSL2, FOXC1, FOXC2, FOXD2, FOXD2-AS1, FOXJ2, FOXL1, FPGS, FPGT, FRG2C, FRMD8, FRRS1, FSCN1, FTH1, FTL, FURIN, FUS,
FUT1, FXYD2, FZD4, FZD7, FZD8, GAB1, GABBR2, GADD45A, GADD45B, GADD45GIP1, GAL, GALE, GALNT6, GAPDH, GARRE1, GAS2L1, GATA2, GATA3, GATAD2B, GATD1, GBX2, GCN1, GDF1, GDF11, GDF15,
GDF5, GDF6, GFOD3P, GGPS1, GIMAP8, GIP, GIPR, GIT1, GJD2, GLTPD2, GMEB1, GMEB2, GNA11, GNA15, GNAI2, GNAS, GNAT1, GNG3, GNL2, GOLM1, GON4L, GORAB, GORASP2, GPATCH1, GPN2,
GPR137, GPR148, GPR152, GPR158, GPR37, GPR4, GPR61, GPR84, GPRC5A, GPRC5B, GPRIN1, GPSM3, GPX3, GPX4, GRAMD1A, GRAMD2A, GRK2, GRK5, GRK6, GSG1, GSK3A, GSPT1, GSTP1, GTPBP2, GUK1,
GYPC, GZF1, H19, H4C16, H6PD, HABP2, HAS3, HAUS1, HCG9, HDAC1, HDAC7, HDDC3, HEPACAM, HERPUD1, HES1, HES3, HHAT, HIC1, HIPK3, HK1, HK2, HLX, HMBS, HMX3, HNRNPA1,
HNRNPH3, HNRNPL, HNRNPR, HNRNPUL1, HOMER1, HOOK2, HOPX, HOXA1, HOXA11, HOXA11-AS, HOXA4, HOXA5, HOXA6, HOXA9, HOXB13, HOXB2, HOXB3, HOXB6, HOXB8, HOXD1, HOXD13, HP1BP3, HPCAL1, HPN, HPS1,
HPS6, HRAS, HS2ST1, HS3ST3B1, HS6ST1, HSD17B1, HSF1, HSP90B3P, HSPA12B, HSPB1, HSPB2, HSPG2, HTRA3, HYAL2, HYOU1, ICA1, ICAM2, ICAM5, ID1, ID3, IER2, IER3, IER5, IER5L, IFFO1,
IFITM3, IFITM4P, IFT140, IFT25, IFT27, IGF2BP1, IGFBP4, IGFBP6, IKBKE, IL12B, IL17RA, IL17RC, IL17RD, IL3, IL32, IL7, ILK, ILKAP, IMPDH1, INAFM1, INF2, ING1, ING5, INHBA, INHBB,
INHBC, INO80D, INPP5B, INPP5D, INPP5E, INPPL1, INTS6L, IPO13, IPO9, IRF1, IRF2BP2, IRF4, IRF9, IRS1, IRX5, ISCU, ISG15, ISL2, ISLR, ITGA5, ITGB6, ITGB8, ITPR3, ITPRIP, ITPRIPL1,
IVNS1ABP, JADE1, JADE2, JAG1, JMJD7, JUN, JUNB, JUP, KANK2, KANK3, KAT5, KAZALD1, KCNJ1, KCNK15, KCNK3, KCNK6, KCNK7, KCNK9, KCNMB3, KCNMB4, KCTD20, KDELR1, KDM4A, KDM5B, KDM6B,
KDSR, KHDRBS1, KHNYN, KIF11, KIF1B, KIF20B, KIF21B, KIF26A, KLC1, KLF10, KLF13, KLF2, KLF6, KLF9, KLHL21, KLHL27, KLHL30, KMT2B, KMT2E-AS1, KMT5B, KRABD2, KRT13, KRT15, KRT18, KRT24,
KRT79, KRTAP10-7, KRTAP5-1, KRTAP5-6, LAG3, LAMA5, LAMB1, LAMB3, LAMTOR2, LAPTM5, LBX1, LCMT1, LCN6, LDB1, LDHA, LDLRAP1, LFNG, LGALS7, LHFPL5, LHX4, LHX5, LHX9, LIM2, LIN54, LINC00160,
LINC00339, LMAN1L, LMNA, LMNB1, LMNB2, LOXL1, LPIN2, LRCH4, LRFN3, LRP5, LRP8, LRRC10B, LRRC32, LRRC47, LRRC56, LRRC8A, LRRFIP1, LSM10, LSM5, LTB, LTB4R, LTBP2, LTBP3, LTBP4, LYL1,
LYPLA2, LZTS2, MACO1, MACROD1, MAD2L1BP, MAFF, MAFK, MAGI3, MAGIX, MALAT1, MALL, MAML3, MAMSTR, MAP1A, MAP3K1, MAP3K11, MAP3K3, MAP3K6, MAP4K2, MAP7D1, MAPK13, MAPKAPK2, MAPKAPK5, MARCKSL1, MARVELD1,
MAST3, MAT2B, MATN1, MAZ, MBNL1-AS1, MC1R, MCAM, MCHR1, MCL1, MCRS1, MDFI, MDK, MEAF6, MED15, MED18, MEF2D, MEIS2, METTL15, MFF, MFNG, MFRP, MGA, MGAT4B, MIA3, MIB2,
MICA, MICAL2, MICALL2, MIDN, MIER1, MINDY1, MINPP1, MIR1179, MIR1229, MIR126, MIR1281, MIR1288, MIR137, MIR1469, MIR153-1, MIR155, MIR1915, MIR196B, MIR21, MIR23A, MIR24-2, MIR26B, MIR483, MIR548C, MIR612,
MIR614, MIR638, MIR657, MIR661, MIR663B, MIR760, MIR935, MIR99B, MIRLET7B, MKI67, MLLT1, MLLT6, MLXIP, MMRN2, MNT, MOB1B, MOB3A, MOCOS, MORN1, MOSPD3, MOV10, MPDU1, MPP1, MPZL1, MRC2,
MRPL16, MRPL20, MRPL23, MRPL53, MRPL54, MRPL9, MRPS14, MRPS16, MRTO4, MSMP, MST1P2, MTA2, MTF1, MTF2, MTFP1, MTFR1L, MTHFR, MTIF3, MTOR, MTSS1, MUC1, MUC2, MUL1, MVP, MXI1,
MYADM, MYCBP, MYEOV, MYH16, MYL11, MYL6, MYO15B, MYO19, MYO1C, MYO1F, MYO9B, MYOD1, MYPOP, N4BP2, NAA10, NAB2, NAGLU, NAGS, NAIF1, NAPSA, NAPSB, NAV1, NBL1, NBPF15, NCDN,
NCF4, NDRG1, NDRG4, NDUFS2, NDUFS5, NDUFS8, NEAT1, NECAP2, NECTIN1, NECTIN2, NEDD1, NEGR1, NEIL1, NEK6, NEK7, NEU4, NEUROD1, NEUROG2, NFATC4, NFE2L3, NFKB2, NFKBIA, NFKBID, NFYC, NHERF1,
NHERF2, NINJ1, NIPA2, NIPAL3, NKX2-5, NLGN1, NLK, NME2, NMNAT1, NMUR1, NOC2L, NOL9, NONO, NOP53, NOTCH1, NPAS4, NPBWR2, NPFF, NPHP4, NPL, NR1D1, NR2F1-AS1, NR4A2, NR4A3, NR5A2,
NRARP, NRP1, NRP2, NRROS, NRSN2, NSL1, NSMCE4A, NSUN4, NTHL1, NTSR1, NUCB2, NUDC, NUDT1, NUDT17, NUFIP2, OAF, OAZ1, OCLN, ODAD1, OGG1, OIT3, OLFML3, ONECUT2, OPTC, OR10AD1,
ORAI1, ORAI2, ORAI3, ORC1, OSBP, OSBPL7, OSGIN1, OSR1, OXR1, OXSR1, P3H1, P3H2, P3H3, P4HA1, PA2G4P4, PABPN1, PAFAH2, PALMD, PAN2, PARK7, PARS2, PATZ1, PAX3, PAX5, PAX6,
PBX3, PC, PCBP2, PCDH10, PCDH17, PCDH7, PCIF1, PCK2, PDE4A, PDE4C, PDE4DIP, PDE5A, PDGFB, PDGFD, PDGFRA, PDLIM4, PDLIM7, PDZD8, PEA15, PEAR1, PEDS1-UBE2V1, PEF1, PER1, PEX10, PEX14,
PEX16, PFDN5, PFKFB3, PFKP, PFN1, PGAP6, PGD, PGM1, PGS1, PHC2, PHF12, PHF19, PHLDA1, PHLDA2, PHLDB1, PHOX2A, PHRF1, PICALM, PIDD1, PIEZO1, PIGC, PIK3C2B, PIK3R3, PIM1, PIM3,
PIP5K1A, PIP5KL1, PISD, PITPNA, PITPNM2, PKM, PKN1, PKP3, PKP4, PLA2G4D, PLA2G6, PLAAT3, PLAU, PLAUR, PLCB3, PLCG1, PLEC, PLEK2, PLEKHA4, PLEKHA7, PLEKHF1, PLEKHG1, PLEKHG2, PLEKHG5, PLEKHH3,
PLEKHO2, PLIN3, PLOD1, PLTP, PLXDC1, PLXNA1, PLXNA2, PLXNB2, PLXND1, PMF1, PMP22, PMS2CL, PMVK, PNMA2, PNPLA6, PNRC2, POC5, POFUT4, POGLUT3, POGZ, POLD4, POU3F1, POU4F2, PPCDC, PPCS,
PPIE, PPIH, PPM1F, PPP1R15A, PPP1R15B, PPP1R18, PPP1R3E, PPP1R8, PPP1R9B, PPP3CB, PPP3R1, PPP4R1, PPP5C, PPP6R1, PPP6R3, PPRC1, PRAF2, PRCC, PRCP, PRDM10, PRDM2, PRDM8, PRDX1, PRDX5, PRDX6,
PREX1, PRICKLE3, PRKAB1, PRKAB2, PRKACA, PRKACB, PRKCD, PRKD2, PRKG1, PRMT6, PROX1, PRP4K, PRPF3, PRPF31, PRPF38B, PRPSAP2, PRR12, PRR25, PRR7, PRSS8, PRUNE1, PRX, PSMA5, PSMB10, PSMC6,
PSMD4, PSMD6, PSTPIP1, PTBP1, PTDSS2, PTGER4, PTGFR, PTGIR, PTHLH, PTMA, PTMS, PTP4A1, PTP4A2, PTPN12, PTPRH, PTPRJ, PTTG1IP, PTTG3P, PURA, PVR, PXYLP1, RAB11FIP5, RAB18, RAB33A, RAB3A,
RAB3IL1, RAB40C, RAB4A, RAB6A, RAC2, RAC3, RACK1, RAD54L, RAP2A, RAP2B, RAPGEF3, RARA, RASA3, RASGRP2, RASIP1, RBBP4, RBL2, RBM14, RBM15, RBM17, RBM5, RBMXL1, RBP5, RCCD1, RCN1,
RCOR1, RCOR2, RCOR3, RDH5, RELA, RELT, REST, REXO1, RFX5, RFX7, RFX8, RGMB, RGS14, RGS3, RHBDF2, RHOC, RHOF, RHOG, RIC8A, RIC8B, RIN1, RIN3, RIOK3, RIPOR1, RIT1,
RLN3, RNASE4, RNASEH2C, RNASEL, RND3, RNF125, RNF135, RNF166, RNF187, RNF2, RNF207, RNF26, RNH1, RNPEP, RNPEPL1, RNU11, ROR1, RPL11, RPL13P5, RPL35, RPS13, RPS19BP1, RPS21, RPS6KA4, RPS6KB2,
RRAGC, RRAS, RRM1, RRM2, RS1, RSBN1, RTKN2, RUFY2, RUMY1, RUMY2, RUMY4, RUVBL2, S100A10, S100A16, S100A2, S100A5, S100A6, S100PBP, S1PR1, SAMD4B, SAP130, SAP25, SCAF11, SCAMP2, SCAMP3,
SCARF1, SCARNA15, SCCPDH, SCNM1, SCYL1, SDC1, SDC3, SDCBP2, SDF4, SDHB, SDR39U1, SEC14L5, SEC22B, SELENON, SELENOW, SEMA3B, SEMA3F, SEMA4A, SEMA4C, SEMA6D, SENP3, SERBP1, SERPINE1, SERPINH1, SERTAD1,
SERTAD3, SESN1, SESN2, SESN3, SETD3, SF3A3, SFN, SFPQ, SFTPA2, SFXN3, SGK1, SGMS1, SH2B3, SH2D6, SH3BGRL3, SH3BP2, SH3BP4, SH3BP5L, SH3PXD2B, SH3RF3, SHANK3, SHB, SHC3, SHE, SHF,
SHISAL1, SIGIRR, SIN3A, SINHCAF, SIPA1, SIT1, SIX5, SKI, SLC16A1, SLC16A13, SLC16A3, SLC16A5, SLC19A2, SLC1A5, SLC1A7, SLC22A11, SLC25A1, SLC25A10, SLC25A22, SLC25A33, SLC25A37, SLC25A38, SLC25A44, SLC25A45, SLC27A3,
SLC29A1, SLC2A1, SLC30A1, SLC35A3, SLC35C1, SLC35G1, SLC38A12, SLC38A2, SLC39A1, SLC39A10, SLC39A13, SLC39A4, SLC40A1, SLC43A1, SLC43A3, SLC44A2, SLC45A3, SLC45A4, SLC50A1, SLC61A1, SLC66A1, SLC67A1, SLC6A5, SLC71A1, SLC7A6,
SLC7A8, SLC8B1, SLF2, SLFN12, SLFN5, SLIT2, SLURP1, SMAD6, SMAP2, SMARCA2, SMARCD3, SMG5, SMG7, SMNDC1, SMOX, SMPD1, SMPDL3A, SMTN, SNAI1, SNCG, SNED1, SNHG12, SNHG3, SNIP1, SNN,
SNORA17B, SNORA3B, SNORA48, SNORA59A, SNORD123, SNORD124, SNORD23, SNORD37, SNORD59A, SNORD60, SNORD68, SNRNP40, SNRPN, SNU13, SNUPN, SNX33, SNX7, SOX13, SOX15, SOX17, SOX18, SOX4, SOX7, SP1, SP100,
SP3, SP9, SPAG6, SPATA2L, SPATS2, SPATS2L, SPDEF, SPDYC, SPDYE6, SPG21, SPG7, SPHK1, SPHK2, SPIRE1, SPON2, SPRED1, SPRY2, SPRYD4, SPSB1, SPTBN2, SRA1, SRCAP, SREBF1, SRF, SRM,
SRRM1, SRSF11, SRSF4, SRXN1, SSBP3, SSBP4, SSC5D, SSPOP, SSR2, SSU72, ST3GAL1, ST3GAL2, ST8SIA2, ST8SIA4, STAB1, STAT1, STBD1, STC2, STEAP3, STIL, STIM1, STIM2, STIP1, STK11, STK25,
STK39, STK40, STRA6, STX12, STX16, STX1A, STX6, STXBP3, STYX, SULF2, SUSD1, SUSD6, SYDE1, SYF2, SYNGAP1, SYT11, SYT5, SYT7, SYVN1, TACC3, TADA1, TAF12, TAF13, TAF1A, TAF3,
TAGLN2, TAL1, TAMALIN, TAOK1, TAP1, TAPBPL, TARDBP, TBC1D16, TBCE, TBL2, TBL3, TBX10, TBX2, TBXA2R, TCEA2, TCF3, TCF7L2, TCIRG1, TDRKH, TEAD2, TEAD4, TESK1, TESK2, TESMIN, TEX261,
TFAP4, TGFB1, TGFB2, TGFBR3, TGM2, THAP12, THAP4, THEM4, THPO, THRAP3, TIFA, TIMM10, TIMM22, TIMP2, TINAGL1, TIPRL, TJP1, TLE1, TLE3, TLR9, TM6SF1, TMBIM1, TMCO4, TMEM109, TMEM121,
TMEM123, TMEM134, TMEM138, TMEM17, TMEM201, TMEM233, TMEM26, TMEM39B, TMEM43, TMEM53, TMEM59, TMEM69, TMEM80, TMEM82, TMEM88, TMEM9, TMEM98, TMIE, TNFAIP3, TNFRSF10D, TNFRSF12A, TNFRSF14, TNFRSF1A, TNFRSF25, TNFSF14,
TNFSF4, TNFSF9, TNIK, TNK2, TNKS2, TNNT1, TNPO2, TNS1, TNS2, TNXB, TOMM20, TOP2B, TOR1AIP2, TOR2A, TP53, TP53BP2, TP53I11, TPM1, TPM4, TPR, TPRG1L, TRABD, TRADD, TRAF4, TRAPPC10,
TRAPPC6A, TRAPPC9, TREX1, TRIB1, TRIM11, TRIM16, TRIM33, TRIM45, TRIM47, TRIM55, TRIM69, TRIM7, TRIM8, TRIOBP, TRMT112, TRNAU1AP, TSC22D2, TSC22D4, TSIX, TSPAN1, TSPAN16, TSPAN18, TSPAN4, TSR1, TSSC4,
TTC39A, TTC9C, TTPAL, TTYH3, TUBA1B, TUBA4B, TUBB3, TUSC1, TWF2, TWSG1, TXLNA, TXNRD1, U2AF2, UBALD1, UBASH3B, UBB, UBC, UBE2L6, UBE2N, UBE2V1, UBE2Z, UBE4B, UBIAD1, UBR4, UBTF,
UBXN6, UCKL1, UFC1, UHRF1, UNC45B, UNC5B, UNKL, UROD, USP24, USP48, UTP11, UTRN, VAMP3, VAMP5, VARS1, VASP, VAT1, VAV2, VDAC2, VEGFB, VESTAR, VILL, VIM, VMA22, VPS37B,
VPS45, VSIG10L, VSIG2, VWCE, WAS, WDR1, WDR26, WDR27, WDR74, WDR77, WDR82, WDTC1, WEE1, WNK1, WRAP73, WSCD1, XAF1, XKR5, XKR7, XKR8, XRCC1, YARS2, YBX1, YBX3, YIF1A,
YIPF1, YRDC, YTHDF2, YWHAZ, ZBTB17, ZBTB47, ZBTB48, ZBTB7B, ZC3H11A, ZC3H12A, ZCCHC2, ZCCHC3, ZCCHC8, ZDHHC24, ZEB2, ZFAND6, ZFP36, ZFP36L1, ZFP36L2, ZFP90, ZFP91, ZFX, ZFYVE28, ZIC1, ZKSCAN8,
ZMPSTE24, ZMYND8, ZNF137P, ZNF143, ZNF19, ZNF205, ZNF227, ZNF24, ZNF329, ZNF341, ZNF362, ZNF438, ZNF48, ZNF500, ZNF524, ZNF550, ZNF552, ZNF567, ZNF575, ZNF580, ZNF584, ZNF585B, ZNF593, ZNF598, ZNF608,
ZNF611, ZNF670, ZNF672, ZNF684, ZNF687, ZNF688, ZNF699, ZNF703, ZNF750, ZNF77, ZNF787, ZNF791, ZNF827, ZNF839, ZNHIT2, ZNHIT6, ZNRF1, ZRANB3, ZSCAN10, ZSWIM4, ZZZ3

Experiment (factor, PMID, method, cell type, species): ELK3 25401928 CHIPSEQ HUVEC HUMAN
